# ZSCAN18 human tf ARCHS4 coexpression

Organism: Homo sapiens
Source: Enrichr library ARCHS4 TFs Coexp
Set type: genes whose expression correlates most with the named gene across public RNA-seq samples
Resource: http://amp.pharm.mssm.edu/archs4

Genes (299):
ABAT, AC063976.7, AC138969.4, ADAM11, ADGRB2, ADGRG1, ADGRL1, AGAP1, ANKS1B, APBA1, APBA2, APBB1, APC2, APLP1, ARHGAP33, ARHGDIG, ARHGEF4, ARHGEF9, ARK2C, ARNT2, ARVCF, ASPNAT, ASTN1, ATCAY, ATP1A3,
ATP1B2, ATP2B3, ATP6V1G2, B3GAT1, B4GALNT4, B4GAT1, BAALC, BAIAP3, BMERB1, BRSK1, BRSK2, BSN, CA11, CABP1, CACNB3, CACNG7, CADM3, CADM4, CALY, CAMK2B, CAMK2N2, CASKIN1, CASTOR3P, CCDC184, CCDC40,
CDK5R2, CELF3, CELF5, CEND1, CERS1, CFAP210, CHD5, CHST1, CLIP3, CLSTN1, CLSTN3, CNDP1, CNIH2, CNTFR, CNTN2, CRMP1, CRTC1, CSNK1E, CTB-159G17.3, CTNNA2, CTNND2, CTXN1, DCDC1, DCLK1, DCLK2,
DDAH2, DDR1, DENND6B, DIRAS1, DLG4, DNAJB2, DNER, DNM1, DOCK3, DPYSL3, DPYSL4, DPYSL5, DTX3, DUSP8, EFS, ELAVL3, ELFN1, ENHO, ENO2, EPB41L1, ETFBKMT, EVI5L, FAIM2, FAM131A, FAM131B,
FAM171A2, FAM219A, FBLL1, FBXO44, FEZ1, FIMP1, FUZ, FXYD6, GABBR1, GABBR2, GDAP1L1, GDF1, GDI1, GNAO1, GNAS, GNAZ, GNG3, GNG4, GPC2, GPM6A, GPR162, GRIK5, GRIN1, GTF2IP1, HES5,
HNRNPA1P40, HPCAL4, HSD11B1L, IDO2, IFT27, IGSF21, INA, IQSEC3, ISLR2, JPH3, JPH4, KBTBD11, KCNJ9, KCNQ2, KIF1A, KIF3A, KIF3C, KIF5A, KIF5C, KLC1, KNDC1, LGI3, LHFPL4, LHX2, LINGO1,
LMTK3, LRRC4B, LRRIQ1, LSAMP, LY6H, MAB21L3, MAGED4B, MAP1B, MAP6, MAPK11, MAPK4, MAPK8IP1, MAPK8IP2, MAPK8IP3, MAPRE3, MAPT, MAST1, MATCAP1, MCF2L, MEGF8, MEIS3, METRN, MIB2, MT-ND3, MTCYBP7,
MTND3P25, MYT1, NACAD, NAV1, NCAM1, NCAN, NCDN, NDFIP1, NDN, NDRG4, NDUFAF8, NFASC, NGRN, NISCH, NLGN2, NMNAT2, NOVA1, NPDC1, NPIPA3, NPTXR, NRXN2, NSG2, NYAP1, ODAD4, OLFM1,
OR5P1P, PALM, PCSK1N, PDZD4, PEA15, PGBD5, PHF21A, PHYHIP, PIP4K2B, PKD1, PLA2G4B, PNMA8A, POU3F3, PPP2R5B, PRR36, PRRT1, PRRT2, PSD, PSD2, PTH1R, PTOV1, PTPN5, PTPRN2, RAB11FIP3, RAB3A,
RAB6B, RCAN2, REEP2, RGMA, RGS12, RIMS3, RND2, RP11-296O14.1, RP5-1187M17.10, RPL17P37, RPS15AP38, RTL8C, RUNDC3A, SBK1, SCAMP5, SCD5, SCN2B, SCN3B, SEPTIN3, SEPTIN5, SEZ6L2, SHC2, SLC12A5, SLC17A7, SLC22A17,
SLC8A2, SLIT1, SMARCD3, SNCB, SNPH, SOBP, SOX2, SPATA33, SPIRE2, SPTBN4, SRCIN1, SRGAP3, SRRM3, SSBP3, STMN3, STMN4, STXBP1, SULT4A1, SV2A, SYN1, SYN2, SYNGR1, SYP, SYT1, SYT11,
SYT5, TCAF1, TERF2IP, THRA, TMEM130, TMEM151A, TMEM59L, TPPP, TTBK1, TTC3, TTC9B, TTYH1, TUBA1A, TUBB2A, TUBB2B, TUBB4A, UBE2QL1, UCHL1, UNC13A, VAMP2, VSTM2L, YPEL1, ZDHHC11B, ZIC1
